Sertoli cell:Seminal Plasma
Homo sapiens, Enrichr library CellMarker Augmented 2021

Set type: marker genes of a cell type
Resource: http://biocc.hrbmu.edu.cn/CellMarker/

Genes (97):
- TTR (transthyretin)
- SLC1A2 (solute carrier family 1 member 2)
- GABRG1 (gamma-aminobutyric acid type A receptor subunit gamma1)
- KCNJ10 (potassium inwardly rectifying channel subfamily J member 10)
- KNG1 (kininogen 1)
- SERPINA7 (serpin family A member 7)
- ACSM5 (acyl-CoA synthetase medium chain family member 5)
- CYP3A7 (cytochrome P450 family 3 subfamily A member 7)
- PAH (phenylalanine hydroxylase)
- ALDH1L1 (aldehyde dehydrogenase 1 family member L1)
- CPN1 (carboxypeptidase N subunit 1)
- CNDP1 (carnosine dipeptidase 1)
- SORBS1 (sorbin and SH3 domain containing 1)
- PON1 (paraoxonase 1)
- RAPGEF4 (Rap guanine nucleotide exchange factor 4)
- F13B (coagulation factor XIII B chain)
- SLC38A3 (solute carrier family 38 member 3)
- VTN (vitronectin)
- FGA (fibrinogen alpha chain)
- CPNE6 (copine 6)
- MAOB (monoamine oxidase B)
- FGL1 (fibrinogen like 1)
- APOC4-APOC2 (APOC4-APOC2 readthrough (NMD candidate))
- TF (transferrin)
- RGN (regucalcin)
- CFHR2 (complement factor H related 2)
- ETNPPL (ethanolamine-phosphate phospho-lyase)
- SLC22A9 (solute carrier family 22 member 9)
- F7 (coagulation factor VII)
- APOH (apolipoprotein H)
- C8B (complement C8 beta chain)
- SLC30A10 (solute carrier family 30 member 10)
- HLF (HLF transcription factor, PAR bZIP family member)
- APOA5 (apolipoprotein A5)
- MBL2 (mannose binding lectin 2)
- HPR (haptoglobin-related protein)
- CP (ceruloplasmin)
- F11 (coagulation factor XI)
- NDRG2 (NDRG family member 2)
- ABCG8 (ATP binding cassette subfamily G member 8)
- SLC22A10 (solute carrier family 22 member 10 (gene/pseudogene))
- AHSG (alpha 2-HS glycoprotein)
- SLC2A2 (solute carrier family 2 member 2)
- ITIH1 (inter-alpha-trypsin inhibitor heavy chain 1)
- C4A (complement C4A (Chido/Rodgers blood group))
- F9 (coagulation factor IX)
- UGT2B10 (UDP glucuronosyltransferase family 2 member B10)
- ABAT (4-aminobutyrate aminotransferase)
- DAO (D-amino acid oxidase)
- C8A (complement C8 alpha chain)
- ATP2B2 (ATPase plasma membrane Ca2+ transporting 2)
- APOC3 (apolipoprotein C3)
- HP (haptoglobin)
- CPB2 (carboxypeptidase B2)
- SAA4 (serum amyloid A4, constitutive)
- ABCG5 (ATP binding cassette subfamily G member 5)
- PLPPR1 (phospholipid phosphatase related 1)
- SLC25A18 (solute carrier family 25 member 18)
- ITIH3 (inter-alpha-trypsin inhibitor heavy chain 3)
- HEPN1 (hepatocellular carcinoma, down-regulated 1)
- SMLR1 (small leucine rich protein 1)
- AGT (angiotensinogen)
- AQP4 (aquaporin 4)
- PHYHIPL (phytanoyl-CoA 2-hydroxylase interacting protein like)
- FGB (fibrinogen beta chain)
- FETUB (fetuin B)
- ALB (albumin)
- PRR18 (proline rich 18)
- CYP2E1 (cytochrome P450 family 2 subfamily E member 1)
- SERPIND1 (serpin family D member 1)
- SERPINC1 (serpin family C member 1)
- ITIH2 (inter-alpha-trypsin inhibitor heavy chain 2)
- SERPINA11 (serpin family A member 11)
- CPN2 (carboxypeptidase N subunit 2)
- SLC22A7 (solute carrier family 22 member 7)
- APOB (apolipoprotein B)
- SERPINA4 (serpin family A member 4)
- AMBP (alpha-1-microglobulin/bikunin precursor)
- UPP2 (uridine phosphorylase 2)
- PROX1 (prospero homeobox 1)
- MPPED1 (metallophosphoesterase domain containing 1)
- ANGPTL3 (angiopoietin like 3)
- ACADSB (acyl-CoA dehydrogenase short/branched chain)
- RANBP3L (RAN binding protein 3 like)
- SLC6A1 (solute carrier family 6 member 1)
- AFM (afamin)
- APOA2 (apolipoprotein A2)
- RBP4 (retinol binding protein 4)
- RELN (reelin)
- SLC13A5 (solute carrier family 13 member 5)
- FGG (fibrinogen gamma chain)
- SERPINA3 (serpin family A member 3)
- PRODH2 (proline dehydrogenase 2)
- F2 (coagulation factor II, thrombin)
- SLC17A2 (solute carrier family 17 member 2)
- PEG3 (paternally expressed 3)
- GJB1 (gap junction protein beta 1)
